Organism: Mus musculus
Source: miEAA, GO Annotations indirect mature

microRNAs (9):
- mmu-miR-425-5p
- mmu-miR-185-5p
- mmu-miR-3473a
- mmu-miR-136-5p
- mmu-miR-3065-5p
- mmu-miR-181a-5p
- mmu-miR-1943-5p
- mmu-miR-882
- mmu-miR-297a-5p

microRNA set: regulation of voltage-gated sodium channel activity (GO:1905150)
